Organism: Drosophila melanogaster
Source: Gene Ontology annotations
Aspect: biological process
Evidence codes: IGI genetic interaction; IMP mutant phenotype; ISS sequence or structural similarity

Genes annotated directly (8):
- Abl (Abl tyrosine kinase): involved in, IMP PMID:11756472
- aPKC (atypical protein kinase C): involved in, IGI with sgg PMID:21483653; IMP PMID:21483653
- sgg (shaggy): involved in, IGI with aPKC PMID:21483653; IMP PMID:21483653
- CG41099 (uncharacterized protein): involved in, IMP PMID:23921440
- grh (grainy head): involved in, IMP PMID:18303052
- cyr (cypher): involved in, ISS PMID:20152178
- colt (congested-like trachea): involved in, IMP PMID:9409834
- ena (enabled): involved in, IGI with Abl PMID:11756472

Further genes annotated to more specific terms (24):
alpha-Cat, crb, cta, dia, dyl, fog, Gprk2, m, mey, neo, nyo, Rho1, RhoGAP71E, RhoGEF2, Rok, Shrm, sktl, smog, sqh, Traf4, tyn, upd1, WASp, zye

GO term: epithelial cell morphogenesis
The change in form that occurs when an epithelial cell progresses from its initial formation to its mature state.
Identifier: GO:0003382
Parent terms: is a cell morphogenesis; part of epithelial cell development
Child terms with annotated genes: epithelial cell morphogenesis involved in gastrulation (9); apical constriction (24)
